Pathway: mercaptopurine pharmacodynamics pathway
Species: Rattus norvegicus
Database: Rat Genome Database Pathway Ontology annotations
Description: The pathway of mercaptopurine-target interaction and of the biochemical or physiological responses to drug. The drug is used as an immunosuppressive and its cytotoxic effects result from its interference with nucleic acids synthesis and function. Genetic variations can cause differences in the response of the organism to the drug.
Identifier: PW:0001944
Parent terms: is a mercaptopurine drug pathway
Evidence codes: ISO sequence orthology

Genes annotated directly: ISO from SMPDB (47):
Abcc4, Abcc5, Ada, Adcy10, Adk, Adsl, Adss2, Ak1, Ampd1, Aox1, Aprt, Atad1, Atic, Dguok, Entpd5, Entpd8, Gart, Gda, Gmpr, Gmps, Gucy1a2, Gucy1b1, Guk1, Hprt1, Impdh1,
Itpa, Nme6, Nt5c2, Nudt2, Nudt5, Paics, Pde10a, Pde4d, Pfas, Pnp, Ppat, Prps1l1, Rac1, Rrm1, Rrm2, Slc28a2, Slc28a3, Slc29a1, Slc29a2, Tpmt, Txn1, Xdh
